Organism: Homo sapiens
Source: DISEASES (Jensen lab), knowledge channel; confidence from 1 to 5

Genes annotated directly (10):
- APP (amyloid beta precursor protein): confidence 4, AmyCo; UniProtKB-KW | confidence 5, MedlinePlus
- SOD1 (superoxide dismutase 1): confidence 4, AmyCo; UniProtKB-KW | confidence 5, MedlinePlus
- SNCA (synuclein alpha): confidence 4, AmyCo; UniProtKB-KW | confidence 5, MedlinePlus
- MAPT (microtubule associated protein tau): confidence 4, AmyCo; UniProtKB-KW | confidence 5, MedlinePlus
- CTSD (cathepsin D): confidence 4, AmyCo; UniProtKB-KW
- YWHAG (tyrosine 3-monooxygenase/tryptophan 5-monooxygenase activation protein gamma): confidence 4, AmyCo; UniProtKB-KW
- PRNP (prion protein (Kanno blood group)): confidence 4, AmyCo | confidence 5, MedlinePlus
- SNCAIP (synuclein alpha interacting protein): confidence 4, AmyCo; UniProtKB-KW
- APOE (apolipoprotein E): confidence 4, AmyCo; UniProtKB-KW | confidence 5, MedlinePlus
- HTT (huntingtin): confidence 4, AmyCo; UniProtKB-KW | confidence 5, MedlinePlus

Genes annotated directly: confidence 4, UniProtKB-KW (606):
AARS1 AARS2 ABCA2 ABCA7 ABHD16A ACBD5 ACBD6 ACER3 ACO2 ACTB ACTL6B ADAM10 ADAM22 ADPRS ADRA2B ADSL AFG2A AFG2B AFG3L2 AGO1 AGTPBP1 AIFM1 AIMP2 ALDH18A1 ALG14
AMFR ANO10 ANO3 ANXA11 AOPEP AP2M1 AP3B2 AP4B1 AP4E1 AP4M1 AP4S1 AP5Z1 APLP1 ARFGEF1 ARHGEF9 ARL6IP1 ARSA ARSB ARV1 ASCC1 ATG5 ATG7 ATIC ATP11A ATP1A1
ATP2A2 ATP2B3 ATP5MC3 ATP6AP2 ATP6V0A1 ATP6V0C ATP6V1A ATP7A ATXN10 ATXN7 ATXN7-2 B4GALNT1 BAG3 BCAP31 BCKDK BEAN1 BORCS8 CACNA1B CACNA1C CACNA1D CACNA1E CACNA1G CACNA2D1 CACNA2D2 CAD
CADM3 CAPN1 CAPRIN1 CASR CCDC88A CCDC88C CCNF CDK19 CDK5 CELF2 CERS1 CFAP276 CHCHD2 CHD5 CHKA CHP1 CILK1 CIZ1 CLCN3 CLCN6 CLDN11 CLN3 CLN5 CLN6 CLN8
CLPB CNNM2 CNP CNPY3 CNR1 CNTN2 CNTNAP2 COA7 COASY COL6A3 COQ4 COQ7 COQ8A COX6A1 CPA6 CPLX1 CPSF3 CPT1C CRAT CRELD1 CSNK2B CTSF CUL3 CUX2 CWF19L1
CYFIP2 CYLD CYP2U1 DAB1 DAGLA DALRD3 DAO DBN1 DCAF8 DCX DDHD1 DDHD2 DEAF1 DEGS1 DENND5A DHDDS DHTKD1 DIAPH1 DLL1 DMXL2 DNAJB2 DNAJC13 DNAJC3 DNAJC5 DNAJC6
DNM2 DOCK7 DPP6 DRD5 DST DSTYK DTYMK ECHS1 EEF1A2 EEF2 EEFSEC EGR2 EIF2AK2 EIF2S3 EIF4G1 ELOVL4 ELOVL5 ELP1 ELP3 EMC1 EMILIN1 EML1 ENTPD1 EPRS1 ERLIN1
ERLIN2 EXOC2 EXOC7 EXOC8 EXOSC1 EXOSC8 EXOSC9 EXT2 FAR1 FARS2 FARSB FAT2 FBLN5 FBP2 FBXO28 FBXO7 FDXR FGD4 FGF12 FGF13 FGGY FICD FITM2 FLVCR1 FOLR1
FRRS1L FTH1 FZR1 GABBR2 GABRA2 GABRA3 GABRA5 GABRB2 GAD1 GAL GALC GAN GBA2 GBF1 GCSH GDAP1 GDAP2 GIGYF2 GJB1 GLS GLUL GNAI1 GNAL GNAO1 GNB4
GON7 GOSR2 GOT2 GRIA2 GRID2 GRIK2 GRIN1 GRIN2A GRIN2B GRIN2D GRM1 GRM7 GSK3A GSK3B GSX2 GUF1 HACE1 HARS1 HCN2 HCN4 HDAC4 HEXA HEXB HID1 HIKESHI
HIP1 HK1 HNRNPU HPCA HPDL HSD17B10 HSPD1 HTRA2 HYCC1 IBA57 IER3IP1 INF2 IREB2 IRF2BPL ITM2B ITPR1 ITPR3 JAG1 KCNA2 KCNA4 KCNC1 KCNC2 KCNC3 KCND2 KCND3
KCNH1 KCNH5 KCNJ10 KCNK4 KCNMA1 KCNN2 KCNT2 KCTD17 KCTD7 KIDINS220 KIF1A KIF1B KIF1C KIF5A KLC2 KMT2B KPNA3 LAGE3 LETM1 LITAF LMNA LMNB2 LNPK LRP12 LRSAM1
MAG MAL MARCHF6 MARS1 MARS2 MAST3 MATR3-2 MBP MDH2 MECR MED11 MED25 MEF2C MFN2 MFSD8 MME MORC2 MPV17 MT-ND1 MT-ND2 MT-ND4 MT-ND6 MTHFS MTMR2 MTOR
MTPAP MTRFR NACC1 NAGA NAGLU NALCN NAPB NARS1 NAXD NAXE NBEA NCDN NDRG1 NECAP1 NEFL NEK1 NEUROD2 NFU1 NGF NHLRC2 NIPA1 NKX6-2 NOTCH2NLA NOTCH2NLC NPTX1
NR4A2 NRROS NSF NSRP1 NT5C2 NTRK2 NUP107 NUP133 NUP54 OPA1 OSGEP OTUD6B OXR1 P4HTM PACS2 PAK1 PARS2 PCDH12 PCDH19 PCLO PCNA PCYT2 PDK3 PDXK PDYN
PHF21A PHF6 PI4K2A PI4KA PIGB PIGF PIGH PIGK PIGN PIGP PIGQ PIGS PIGT PIGU PITRM1 PLD3 PLEKHG2 PLEKHG5 PLPBP PMP2 PMP22 PMPCA PMPCB PNPLA6 PNPO
PNPT1 POLG POLR1A POLR1C POLR3K PPFIBP1 PPP2R2B PPP3CA PPP5C PPT1 PRDM12 PRDM8 PRDX3 PRICKLE2 PRKCG PRPS1 PRUNE1 PRX PSAP PTPA PTPN23 PTRHD1 PUM1 PYCR2 RAB10
RAB32 RAB39B RAB7A RALGPS2 RAPGEF2 RARS1 RBMX REEP2 REPS1 RETREG1 RHOBTB2 RNF13 RNF170 RNF2 RNF220 ROGDI RORA RORB RTN2 RTN4IP1 RUBCN SAMD12 SAMD9L SARS1 SBF1
SBF2 SCAF4 SCN11A SCN3A SCYL1 SDHA SELENOI SEMA6B SETD1A SETD1B SGCE SH3TC2 SHQ1 SIK1 SIRT2 SLC12A1 SLC13A5 SLC18A2 SLC1A2 SLC1A4 SLC25A46 SLC30A10 SLC31A1 SLC32A1 SLC33A1
SLC35A2 SLC35A3 SLC35B2 SLC38A3 SLC39A14 SLC44A1 SLC45A1 SLC5A6 SLC5A7 SLC6A1 SLC7A6OS SLC9A1 SLC9A6 SMPD1 SNF8 SNIP1 SNX14 SORL1 SPAST SPG21 SPTAN1 SPTBN2 SPTLC1 SPTLC2 SPTSSA
SRPX2 ST3GAL3 ST3GAL5 STUB1 SUMF1 SUOX SURF1 SV2A SYN1 SYNJ1 SYT14 SZT2 TANGO2 TBCD TBCE TBCE-2 TBP TCF4 TCP1 TDP1 TDP2 TFG TGM6 THAP11 THG1L
TIA1 TIAM1 TIMM50 TIMM8A TM2D3 TMEM106B TMEM151A TMEM163 TMEM175 TMEM222 TMEM230 TMEM240 TMEM63A TMEM63C TMX2 TNRC6A TOE1 TOR1A TP53RK TPP1 TPRKB TRAK1 TRAPPC10 TRAPPC2L TRAPPC6B
TREM2 TREX1 TRIM2 TRIP4 TRPC3 TRPM3 TRPV4 TSC1 TSC2 TSPOAP1 TTBK2 TUBB4A TUBGCP2 TWNK TXN2 UBA5 UBAP1 UBQLN4 UBTF UFM1 UFSP2 UGDH UGP2 UNC5C UNC80
UQCRC1 USP25 USP7 VAC14 VAMP1 VARS1 VPS11 VPS13C VPS13D VPS16 VPS37A VPS41 VPS50 VPS53 VWA3B WARS1 WARS2 WASF1 WDR4 WDR45B WDR73 WNK1 YARS1 YEATS2 YIPF5
YRDC ZEB2 ZFHX3 ZFYVE27 ZNF526 ZNHIT3

Genes annotated directly: confidence 5, MedlinePlus | confidence 4, UniProtKB-KW (173):
AIMP1, ALDH7A1, ALG13, ALS2, AMPD2, ANG, APTX, AR, ARX, ASAH1, ASPA, ATL1, ATM, ATN1, ATP13A2, ATP1A2, ATP1A3, ATXN1, ATXN2, ATXN3, BICD2, BRAT1, BSCL2, C19orf12, C9orf72,
CACNA1A, CACNA1H, CACNB4, CDKL5, CHCHD10, CHD2, CHMP1A, CHMP2B, CHRNA2, CHRNA4, CHRNB2, CLCN2, CLP1, COQ2, CSF1R, CSTB, CYP7B1, DCTN1, DEPDC5, DNM1, DYNC1H1, EFHC1, EIF2B1, EIF2B2, EIF2B3,
EIF2B4, EIF2B5, EPM2A, ERBB4, EXOSC3, FA2H, FBXO38, FGF14, FIG4, FMR1, FTL, FUS, GABRA1, GABRB1, GABRB3, GABRD, GABRG2, GARS1, GBA1, GCH1, GFAP, GJC2, GRN, HCN1, HNRNPA1,
HSPB1, HSPB3, HSPB8, IGHMBP2, ITPA, KARS1, KCNB1, KCNQ2, KCNQ3, KCNT1, L1CAM, LGI1, LMNB1, LRRK2, MATR3, NEFH, NHLRC1, NOP56, NPRL2, NPRL3, OPTN, PANK2, PARK7, PFN1, PHACTR1,
PIGA, PIK3R5, PINK1, PLA2G6, PLCB1, PLP1, PNKD, PNKP, POLR3A, POLR3B, PRICKLE1, PRKN, PRKRA, PRPH, PRRT2, PSEN1, PSEN2, QARS1, RARS2, REEP1, RELN, SACS, SCARB2, SCN1A, SCN1B,
SCN2A, SCN8A, SCN9A, SEPSECS, SERPINI1, SETX, SIGMAR1, SLC12A5, SLC12A6, SLC25A22, SLC2A1, SLC6A3, SMC1A, SMN1, SMN2, SPART, SPG11, SPG7, SPR, SQSTM1, STX1B, STXBP1, SYNE1, TAF1, TARDBP,
TBC1D24, TBK1, TECPR2, TH, THAP1, TRPM7, TSEN2, TSEN34, TSEN54, TUBA4A, UBA1, UBQLN2, UCHL1, VAPB, VCP, VPS13A, VPS35, VRK1, WASHC5, WDR45, WWOX, XRCC1, ZFYVE26

Genes annotated directly: confidence 5, MedlinePlus (96):
SLC24A3, TUBB2B, CRH, SLC1A3, B9D2, IRAG1, ZNF423, NPHP1, COL4A1, CFDP1, KRIT1, MKS1, CEP41, MEF2D, FOXG1, INPP5E, PDE6D, MLC1, MECP2, PRDM16, AHI1, CC2D2A, TTC21B, TMEM216, TMEM138,
RNASET2, SLC19A3, BTBD9, HLA-DRB1, ZIC1, ALG3, IL7R, SUGCT, NTN1, SLC52A3, ARL13B, ASTN2, CEP120, RNF213, B9D1, CEP290, CSPP1, SMARCA4, KCNK5, MEIS1, KATNIP, MAP2K5, OFD1, HPSE2, MICAL1,
TMEM67, SMARCB1, HEPACAM, JRK, RPGRIP1L, C2CD3, CEP104, RANBP2, NOTCH3, CCM2, PDCD10, TOX3, CARF, POC1B, DCC, CYP27B1, NRP1, CABP4, TMEM231, YAP1, PLCE1, SKOR1, TMEM107, FOXC1, TCTN3,
ABCD1, KIAA0586, XK, MPPED2, SLC52A2, RAD51, CPLANE1, TMEM237, KCNA1, PHOX2B, IL2RA, TNFRSF1A, IFT172, KIF7, FXN, ADGRG1, ZIC4, TCTN1, TCTN2, PTPRD, IGSF9B

Genes annotated directly: confidence 4, AmyCo (17):
IL6, C1QA, HSPG2, CTSB, C1QC, AGRN, CLU, CST3, YWHAE, APCS, C1QB, MAP1B, YWHAZ, SERPINA3, C3, A2M, YWHAQ

Term: ICD10:G9
